GO term: CTP salvage
Species: Arabidopsis thaliana
Database: Gene Ontology annotations
Description: Any process which produces cytidine 5'-triphosphate (CTP) from derivatives of it, without de novo synthesis.
Identifier: GO:0044211
Synonyms: CTP biosynthetic process via salvage pathway; cytidine 5'-triphosphate salvage
Parent terms: is a CTP biosynthetic process; is a pyrimidine ribonucleotide salvage
Aspect: biological process
Evidence codes: IEA electronic annotation

Genes annotated directly: involved in, IEA (5):
UKL5 UKL4 UKL2 UKL3 UK/UPRT1
